Module: TBA (M203)
Species: Homo sapiens
Database: Blood transcription modules (Li and others, 2014)

Genes (13):
IKZF5, ATP11C, ATF2, ATF1, ZBTB41, MAP3K7, RCN2, RLIG1, EEA1, PHTF2, MBNL2, TMEM263, AGL
